Organism: Mus musculus
Source: MSigDB 2026.2.Mm, Mammalian Phenotype Ontology

Members (40):
Abhd15, Akt2, Ank2, Arfgef3, C2cd5, Cd36, Ceacam2, Cebpa, Col5a3, Cpt1c, Enho, Foxk2, Hkdc1, Ins2, Lipe, Mad2l1bp, Mgat4a, Mir148a, Pik3r1, Plaat3, Plin5, Pparg, Ppp1r3a, Ppp1r3c, Prkaa1,
Prkaa2, Prkab2, Ralgapa1, Rtn2, Serpina3c, Sesn2, Sik2, Slc2a1, Slc2a4, Steap4, Tbc1d4, Thra, Tnks2, Trarg1, Txnip

Set: MP_DECREASED_CELLULAR_GLUCOSE_UPTAKE
reduced ability of a cell to take in glucose from the environment
Exact source: MP:0003926
